# BL8514 (CKAP2)

Organism: Homo sapiens
Source: Harmonizome dataset NURSA Protein Complexes
Set type: protein complex
Association: protein-protein complex associations by identification of protein in complex recovered using IP-MS
Measurement: protein complex by immuno-precipitation followed by mass spectrometry

Genes (306):
ABCF2 ACTB ACTG1 ACTG2 ACTL6A AHNAK ANXA2 ARHGEF2 ARR3 ARRB1 ATXN10 ATXN2L BAIAP2L1 BIRC6 C4B CACYBP CAD CAMSAP2 CBX3 CCAR2 CCT2 CCT3 CCT4 CCT5 CDAN1
CDK9 CEP131 CEP170 CEP170B CHAMP1 CHTOP CKAP2 CLASP1 CLASP2 CNOT1 CNOT11 CNOT12 CNOT2 CNOT7 CORO1C CPSF6 CSNK2B CTNND1 CUL2 DCD DCTN1 DDIT4 DDX17 DDX19A DDX21
DDX23 DDX39A DDX3Y DDX46 DDX5 DEK DHX15 DIAPH1 DIAPH3 DKC1 DNAJA1 DNM1L DPF2 DSP DYNC1H1 DYNC1LI2 EEF1A1 EEF1A2 EEF1D EEF1G EFTUD2 EIF2B4 EIF2S1 EIF3B EIF4A1
EIF4A2 EIF4A3 EIF4G1 EML4 EPRS1 EWSR1 EXOSC10 EXOSC4 EXOSC6 FAM120A FHL2 FHL3 FKBP15 FOXK1 GANAB GAPDH GCN1 GIGYF2 GTF2I HCFC1 HDAC1 HDLBP HLTF HMG20B HNRNPA2B1
HNRNPF HNRNPH1 HNRNPK HNRNPM HNRNPR HNRNPU HOMEZ HRNR HSP90AA1 HSP90AB1 HSPA1A HSPA1B HSPA1L HSPA2 HSPA5 HSPA6 HSPA8 HSPB1 HSPBAP1 HSPD1 INF2 IPO8 IQGAP1 KCNK1 KIF23
KIF2A KIF2C KIF4A KIF4B KIF5A KIF5B KIFC1 KLC2 KPNA1 KPNA6 KPNB1 LARP7 LAS1L LDHA LIG3 LMNA MAGED2 MAP2K1 MAP7 MARS1 MATR3 MCM7 MDC1 MED15 MKI67
MLH1 MRE11 MSH2 MSH6 MTA2 NDRG1 NEDD1 NELFB NMNAT1 NOLC1 NOSIP NPM1 NR3C1 NTPCR NUDC NUDT21 NUMA1 NUP107 NUP153 NUP93 ORC1 PALLD PARP1 PCBP1 PCBP2
PCM1 PDCD4 PDE3A PDXDC1 PFKFB3 PFKP PLOD3 PMS1 POGZ POLD1 POLR1C PRDX1 PRPF19 PRPF6 PRPF8 PRRC2C PSMC5 PSMD2 PSMG1 PTBP1 PUF60 PUM1 QKI RACGAP1 RAD50
RAN RARS1 RAVER1 RBM12B RBM15 RBM25 RBM28 RCN1 RCOR1 REV1 REXO2 RFC2 RFC3 RFC4 RFC5 RIF1 RIN1 RPA1 RPL4 RPL7 RPLP0 RPS3 RPS3A RPS4X RPS4Y1
RPS8 RUVBL1 RUVBL2 SART1 SDE2 SEC16A SF3A1 SF3B1 SF3B2 SF3B3 SFPQ SLTM SMARCA2 SMARCA4 SMARCC1 SMARCC2 SMARCE1 SMC1A SNRNP200 SNRNP40 SNRPB2 SPAG5 SPICE1 SSX2 STAT5B
STK4 SUPT5H TAF6 TAF9 TARDBP TBC1D13 TCOF1 TLN1 TMPO TOP1 TOP2A TOP2B TRAFD1 TRIM21 TRIM28 TRIP13 TTF2 TUBA1B TUBA1C TUBA3E TUBA4A TUBAL3 TUBB TUBB2A TUBB3
TUBB4B TUBB6 TUBG2 TUBGCP3 TYMP U2AF1 UBA5 UBAP2L UBC UBE2Z UBQLN4 UIMC1 USO1 USP39 VIM WDR5 WDR62 WIZ WNK1 WRNIP1 WTAP XPO1 XRCC5 YBX1 YWHAG
YWHAH YWHAZ ZC3H14 ZFP91 ZMYM4 ZSCAN21
